hsa-miR-1307
Homo sapiens, Harmonizome dataset TargetScan Predicted Conserved microRNA Targets

microRNA 1307. microRNAs (miRNAs) are short (20-24 nt) non-coding RNAs that are involved in post-transcriptional regulation of gene expression in multicellular organisms by affecting both the stability and translation of mRNAs. miRNAs are transcribed by RNA polymerase II as part of capped and polyadenylated primary transcripts (pri-miRNAs) that can be either protein-coding or non-coding. The primary transcript is cleaved by the Drosha ribonuclease III enzyme to produce an approximately 70-nt stem-loop precursor miRNA (pre-miRNA), which is further cleaved by the cytoplasmic Dicer ribonuclease to generate the mature miRNA and antisense miRNA star (miRNA*) products. The mature miRNA is incorporated into a RNA-induced silencing complex (RISC), which recognizes target mRNAs through imperfect base pairing with the miRNA and most commonly results in translational inhibition or destabilization of the target mRNA. The RefSeq represents the predicted microRNA stem-loop. [provided by RefSeq, Sep 2009] (NCBI Entrez Gene Database, 100302174)

Link: http://www.targetscan.org/cgi-bin/targetscan/vert_70/targetscan.cgi?mirg=hsa-miR-1307
Set type: microRNA
Association: target gene-microRNA associations predicted using conserved miRNA seed sequences
Measurement: association by computational motif search

Genes (7):
- FAM229A (family with sequence similarity 229 member A)
- CIC (capicua transcriptional repressor)
- RBM19 (RNA binding motif protein 19)
- C11orf87 (chromosome 11 open reading frame 87)
- BCL2 (BCL2 apoptosis regulator)
- SCN5A (sodium voltage-gated channel alpha subunit 5)
- GATAD2B (GATA zinc finger domain containing 2B)
